# NONHSAG023447

Organism: Homo sapiens
Source: miEAA, NPInter mature

microRNAs (2):
hsa-miR-361-3p, hsa-miR-103a-2-5p
